Compound: MK-2461
Species: Homo sapiens
Database: DGIdb

Targets (14):
- NTRK1 (neurotrophic receptor tyrosine kinase 1): inhibitor; GuideToPharmacology
- FLT4 (fms related receptor tyrosine kinase 4): inhibitor; GuideToPharmacology, TTD
- MERTK (MER proto-oncogene, tyrosine kinase): inhibitor; GuideToPharmacology, TTD
- NTRK2 (neurotrophic receptor tyrosine kinase 2): inhibitor; GuideToPharmacology, TTD
- FLT1 (fms related receptor tyrosine kinase 1): inhibitor; GuideToPharmacology
- FLT3 (fms related receptor tyrosine kinase 3): inhibitor; GuideToPharmacology
- MET (MET proto-oncogene, receptor tyrosine kinase): inhibitor; ChEMBL, GuideToPharmacology, MyCancerGenome, TTD
- FGFR1 (fibroblast growth factor receptor 1): inhibitor; GuideToPharmacology, TTD
- FGFR3 (fibroblast growth factor receptor 3): inhibitor; GuideToPharmacology, TTD
- FGFR2 (fibroblast growth factor receptor 2): inhibitor; GuideToPharmacology, TTD
- NTRK3 (neurotrophic receptor tyrosine kinase 3): TTD
- KDR (kinase insert domain receptor): inhibitor; GuideToPharmacology, TTD
- MST1R (macrophage stimulating 1 receptor): inhibitor; GuideToPharmacology, TTD
- PDGFRB (platelet derived growth factor receptor beta): inhibitor; GuideToPharmacology, TTD
